Organism: Homo sapiens
Source: Enrichr library ENCODE Histone Modifications 2015
Set type: genes marked by a histone modification in a cell type, from ChIP-seq
Resource: http://genome.ucsc.edu/ENCODE/downloads.html

Genes (2000):
PEX11B, CRB3, PLCXD1, LY6K, DXO, TSPAN6, SEPTIN7P2, TBC1D7, CASTOR1, AURKAIP1, LOC440288, ZNF425, ZNF880, ZC3HC1, OAZ3, GAPDH, UTP14A, BABAM1, ZNF554, ZSCAN23, PRORSD1P, CSAD, ATG16L2, IVD, ZBTB47,
APEH, LCMT2, ARL2-SNX15, TRNAU1AP, ANGPTL7, MYL12B, GADD45B, IFI35, RMI1, ARL6, AREG, DCPS, TAS2R4, MCRS1, CMC4, CARF, ZNF665, SYF2, PRDX5, LOC81691, POLR3GL, POLH, ZNF252P, DORIP1, HINT2,
GPN3, MRPL47, MARVELD3, PPP1R3D, CHLSN, METTL26, SNORA70D, SLC38A9, ENGASE, FAM76B, LAMTOR5, SF3B1, PTGES2, OSBPL1A, HECTD2, HACD1, SCARNA17, SMIM26, ERMAP, LRRC8E, ZNF286A, LOC100128881, ZSCAN22, FHDC1, PROB1,
RSPRY1, NUP188, DCTN3, KIZ, CENPM, DDX51, ZNF717, ENSA, LINC00652, EXOC3L1, MIR564, RNASEH2A, PTGR2, MDH1, S100A2, LOC441242, SERAC1, MIR148A, MGMT, DDX54, RNF113A, RPL23A, MIR637, TMEM14A, ZNF573,
BCL7C, LRRK1, GPR108, ZNF793, ERI2, EPB41, MIR1286, COMMD1, SNORA69, SNORD41, PEPD, ZNF25, NPHP3-ACAD11, COX5B, POLR2G, RPP25L, TWF1, SNORD64, PHOSPHO2, DPY19L3, TRIM16L, PODNL1, OSCP1, ARHGAP27, HELQ,
PHC1, CEP41, FAM111B, C1RL, ALG14, BPNT1, TK1, HIP1, FICD, MCM5, LRSAM1, ZNF230, ALG3, CFAP68, ALG9, SCO2, ZSWIM4, ZBTB4, IFI27, RNF166, HOOK2, AP4B1, LOC401074, EMX2OS, GET3,
ZNRD2, SPIN3, B9D2, FLYWCH2, APPL1, TECPR1, ZSWIM7, GLTPD2, FAM229B, ZNF585B, RECQL, MAN2C1, CENPH, EPCAM, USP40, JKAMP, JMJD8, ZNF584, CIDEB, DHODH, ELL3, EXOG, GNS, AMN1, SNORA10,
ULK1, STK11IP, PAFAH2, CDKN3, MRPL46, PRXL2B, LOC728190, ESR2, DDX56, ZNF418, TMEM107, PRPF31, PIR-FIGF, AK1, GP6, MPC1, GUSBP1, RCE1, NIT1, SNUPN, MTOR, SNAPIN, GOSR1, MRPS18C, CYP2S1,
ZNF559-ZNF177, FAM50B, MRPL54, DNAJC27, LOC401397, TCIRG1, CYYR1, ASH2L, NCAPD3, ALG1, DSN1, OS9, LPIN2, IRX3, XRCC4, THOC3, TTC13, MYBL2, H2BC9, MOAP1, ALG6, ISG15, TTC27, ZNF846, CYP27B1,
TEN1-CDK3, MIR4315-1, H1-4, SSH3, NR2C2AP, ALG10, ALKBH8, SNORA5B, ANKRD49, POLL, KAT2A, GYS1, CDHR2, ANXA8L1, SLC35E3, SETD6, RAD9A, LOC654433, MPST, ERGIC3, TSC2, LIN37, PHF7, FERRY3, IFT70B,
ZNF614, RMND5A, RBM42, TMEM98, MIR762, UGGT2, TAF6L, SCARNA4, TUBB4B, RNF181, FOXD2-AS1, MTMR14, ZNF546, USP28, MIR4323, BCL2L12, ADPRM, SNORA24, SPIN2B, GET1, PSMB4, PTPN6, MTMR1, C2orf76, ATPAF2,
LOC284801, ATP13A2, CFAP36, BOLA3, PET100, TMSB15B, GTF2H2C, IFT22, MIR3198-1, L3HYPDH, GUSBP11, ZNF132, TRMT1L, TMEM192, FECH, PRRG2, ZNF579, RAB11FIP1, MAN2B2, ZFAND2B, C19orf33, TBC1D32, RABEPK, ST3GAL3, DOLK,
SNORD21, ZNF182, NHLRC1, PHF19, ZFAND4, MRPL45, SNORA68, MT2A, FRS3, SNHG7, CROCCP3, GPATCH1, FANCE, MIR22, MCCC1, MIR181A2, AMZ2, WDR19, LOC285540, SNORA2C, ZNF567, SNORD8, AGL, FAM177A1, ZNF45,
ADAMTS13, ZNF223, ZNF709, ATG2B, VPS26B, SPATA20, ULK2, OXSM, PDCL3, PPIEL, ATP5PD, DSCAM, DRC9, ID1, FITM2, PHTF1, PHOSPHO2-KLHL23, RPL41, C5orf34, TRMT44, BBS12, CDCA8, ZNF550, POLR1H, PRUNE1,
NPHP3, RPL39L, LOC285965, FRAS1, LOC391322, DNAJB11, TARS2, LOC100507091, CCDC28A, DPY30, PPCS, SNORA28, ATG9A, CXCL3, RFT1, PLIN3, APOBEC3F, CTBS, IRX5, MIEN1, ZNF528, GCC2, TST, LSM10, SBNO1,
HSD17B11, SFXN3, GOLT1B, MNT, DHRS4, NEMP1, IFTAP, LRRCC1, LANCL1, MED16, GSTA4, SPAG5-AS1, TMEM45A, SDHAF4, LHX1, SLC25A15, ST6GALNAC6, DOP1B, NOL12, MIR4745, SNORD95, HMBS, LOC645513, DNAL4, IFITM3,
MIR1238, FRA10AC1, HTRA2, N4BP2, LOC100133957, SNORA11B, SLC25A19, ESCO2, SNORA46, TCEAL9, RAB24, CDKL3, MMP2, ZNF624, TOR1A, MOSPD2, NDUFS7, EOLA1, SNORA13, MEGF8, TUBA1B, CYB561A3, CFAP210, EMG1, ZNF428,
HSPB1, ALG2, MIR4284, CSTF2, NAT9, TRADD, TM4SF19, TAS2R20, GEMIN2, GPX1, TTC38, MAP3K10, TMEM238, ZNF671, UFC1, MIR3136, RNF138P1, SNORD73A, BAD, ZNF625, MGST1, RAB3D, TMEM267, COG1, FOXQ1,
HDAC8, AGBL5, SVBP, MIR215, SNORD50B, SLC8B1, MATCAP1, ACAD8, PLBD2, DTX3L, PRKAB1, MIR4653, LOC100859930, RPL12, ALDH16A1, C19orf47, EOLA2, IFT56, MIGA2, LOC100505622, PABPN1, IRX4, EFL1, SNORA2A, CHEK1,
SNORD38A, ATP6AP1, AGPAT1, GINS2, FADS1, UNC119, ZNF836, LOC100134868, CEP68, RGS2, SCAND2P, PTGR1, PMS2CL, TNFRSF12A, MIR1291, CCDC22, PIGH, MIR4517, DUSP23, TMEM18, TYW1B, ZNF566, LOC100506195, DDIT4, DHX38,
OXNAD1, BRCC3, MIR663A, ZNF252P-AS1, ANAPC2, ZNF486, CLTCL1, CENPI, TMEM38B, SNORD32A, WDR77, FAM216A, SNORA51, LPAR6, SCRN2, NEK2, ZNF606, SNORD69, KRT6A, TATDN3, NUDT18, INTS12, TRIM16, ACAA2, SCAI,
TMEM219, LOC100379224, RAB4B, ACOX1, MIR1976, CBFA2T2, NDUFA3, GUSBP4, LIAS, ATG10, LOC100507462, LOC144438, MDH2, ZNF625-ZNF20, SRRD, PIN1, LRP4, MIR1248, STX8, GOLPH3L, DMAP1, FDX2, SARS2, DPCD, SLC27A1,
COMMD4, SLC13A3, NSL1, CHD8, FBRS, ARF5, SCAND1, ELMOD3, SERPINB13, METTL9, BRD8, TUBB2A, MAPK13, SFXN4, E2F5, PLOD1, TP53TG1, MIR4474, CNTROB, HYI, CALCOCO1, SLC46A3, ZNF331, MRPL38, TMEM62,
GPS1, LPAR2, GCDH, DYNC2I2, PHETA1, ZNF780B, PPP2R3B, MEX3D, NIPSNAP1, SETD4, PFAS, GON7, SIRT2, SNRPD2, KLHL17, ZNF431, GAS5, LOC100505666, EFHC1, RAB13, LOC254100, GTF2H5, QPCTL, WASHC3, TRMT2B,
TPD52L1, CHTF8, C2orf42, ASB8, IER3, TOP6BL, MIR3944, HDHD3, CEP57, NDUFB5, FOSB, TFPT, RAB29, BTF3L4, ARL2BP, GINS4, STXBP4, NT5C, ST3GAL2, MCRIP1, COQ4, PMF1-BGLAP, POLI, HEATR6, ATP5PB,
ASPHD2, SCARNA15, PLD2, ATP1A1-AS1, MGC72080, ALG10B, FCSK, POLR2J3, HCAR3, ACYP1, JUNB, ABCA7, DPP3, DBF4B, ZNF274, SNORD100, ASTE1, ATXN7L3, FGF5, LOC646851, SPACA6, AHI1-DT, BOC, ZNF408, WDPCP,
ZNF517, NSUN5, EXOSC5, DCXR, UBL5, SNORA44, COG6, SNORD82, IL17RC, AADAT, LOC100129794, RFXANK, ALKBH6, SPRYD7, CLN3, NFKBIZ, FTH1, ZNF619, SLC33A2, ZNF471, NSMCE2, ADA, RPAP2, LYPD3, ZNF75A,
COA4, ZIK1, REL-DT, SCARNA9L, GNPDA1, LOC100289341, MSRA, TPRG1L, CCDC82, PIGB, SNAI2, LOC100192204, MPV17L2, DDX60, NUBPL, LOC439994, SNORD96A, NPHP3-AS1, SNORA64, FBXO48, SMIM29, SH2B1, BAP1, GID4, EFNA4,
SMDT1, MIR4707, H4C16, CROCC, HYPK, TACO1, SNORD93, NUF2, VPS11, RHNO1, THAP7, MED29, GLYCTK, PAQR8, THG1L, FBXO17, ZNF740, BIK, NFKBIB, ACOT2, SNORD15B, AGBL3, SLC26A2, LOC641367, MRPS12,
GMPPB, SNORA71A, ZSCAN29, FAP, THAP5, CC2D1A, CERS5, OSMR, RRP7BP, ZNF747, ARMC7, SORD, ANKAR, LARP6, LOC100133991, H2AC15, SNORA61, SLC52A2, CYB561D1, FBXO41, ARGFXP2, LOC284440, TADA2A, SNHG1, ALDH6A1,
H2BC26, COA3, NOC4L, CPS1, ING4, DNAJC9-AS1, BRCA2, SHPK, ARMC9, SLC25A27, DDX60L, KBTBD7, VPS33A, EMC6, LHPP, SNORD25, C18orf32, WDR90, PLXNB3, PDCD2L, ZNF10, ADHFE1, THOC5, LACC1, CLPP,
HEBP2, ZNF600, GTF3C6, CAPNS2, SNORD101, PIK3C2B, ARRDC2, PRKCA, MMD, DEPDC5, KRT7, ATRAID, MIR3687, NPC2, UBL7, PLD3, SEPTIN2, CTU2, IFT46, TXNDC15, G0S2, DDX28, ZDHHC12, SFR1, NEU1,
SNORD27, MIRLET7A2, PCK2, EIF2B3, PIERCE2, FAM220A, TRIML2, ING2, LOC652276, CSTPP1, MARCHF9, LOC728554, ARMC2, RPS28, MIB2, ALDH3A2, WDR76, UBALD2, SMIM8, ZDHHC24, CEP170, TIPIN, SPESP1, S1PR1, RTN4R,
ZNF343, LMAN2L, PON2, WDR35, STARD9, ZBTB37, LZTR1, ATXN7L2, DELE1, NEIL2, LOC728407, MRPL34, MIR4657, LOC100131733, PMF1, ERMARD, SNORA7B, SNORA17B, DYNLT3, FUBP1, ZNF768, ZNF823, SNORD102, SNORA70E, EZH1,
TMEM141, MCEE, CDPF1, TUBG2, TMEM42, KRABD4, PAAF1, GLMP, TMSB4X, QTRT1, NOL8, SMG9, PYROXD2, MAP2K5, LOC100144603, ISM1, SYNRG, MRI1, IFT172, EXO1, ZNF875, AKR7A2, NDUFAF5, ARL3, PTK6,
TTC19, HERC2P2, ARL2, MPI, ZFYVE26, MYG1, MAGEH1, CHKB, ZNF155, PIGZ, LOC401588, PIR, SNORD139, HMGB3, RING1, AUP1, POP4, SMARCD1, ING1, VWA5A, ZNF222, CCDC15, LOC389791, LTB4R2, SAT2,
CUL9, PRR19, CAMTA2, RPLP2, RMND5B, LOC100132774, ZNF492, ATG4D, NTHL1, KCTD7, H1-10-AS1, LOC554206, ZNF621, TPR, SNORD1B, E2F8, CASP6, NAGA, SNORD45B, TIGD7, MIR3648-1, ECT2, PXMP4, PEMT, XPO5,
CPPED1, STAP2, MIR96, SLC35D4, SNORA70, CXCL2, NBPF15, ZNF684, IRAK1BP1, PCGF5, FDXR, TSFM, ZNF300, WDR18, AK9, PTER, HNRNPK, UBR4, SPATA7, SCARNA6, ACOX3, EIF3G, TRIM5, PYM1, MIR4646,
SNORD110, LOC100128398, TMEM95, KCTD21, ZNHIT1, GNAS-AS1, TTF1, BRCA1, SNORD50A, HSPA8, ANKRD42, REPIN1, KRI1, XAB2, PDZD7, MIRLET7F1, FRG1BP, ASAH2B, OLMALINC, LOC100270804, ZNF502, TAS2R46, SELENON, NDUFAF8, H2BC21,
COQ7, HECTD3, HEMK1, MIR1908, LTB4R, APOL6, TEKT4P2, SNORD33, DGLUCY, FPGT-TNNI3K, MRPS34, RRN3, CD320, TAFAZZIN, LOC729156, CCDC61, SEC61B, TMEM54, SLC9A3-OT1, LOC100506469, SUOX, PLEKHM3, TRAIP, FHOD1, CERK,
ASB16-AS1, TPI1P3, KLHL12, C3orf18, RBM47, LYSET, CGAS, ECM1, ARFGAP2, BANF1, TXNRD1, SRD5A3, SNORD52, LOC100272228, PPP1R27, ZNF615, LOC339874, ZNF547, NUCB2, CCDC163, SCPEP1, POLR2H, ESYT1, SLC25A16, LLGL2,
DTYMK, PMAIP1, ZNF510, LINC00467, DDIT3, TEN1, ZFP3, SNORA6, PIF1, LOC150776, LOC728752, CIT, RPS23, GABPA, CACHD1, LOC219347, SLC38A7, H2BC15, NUDT16L1, PTPN18, LGALS8-AS1, GATB, HNRNPUL1, SRM, H2AC20,
LIPT1, TNFSF10, RRP8, NDRG3, AIP, TOR2A, KLK5, TEDC2, SLC3A2, EME2, ZNF319, REL, ILK, AMDHD2, DTX2P1-UPK3BP1-PMS2P11, PITPNM1, MLLT11, MAGOHB, CHTF18, NUFIP1, OMA1, ERLIN2, SNORA80B, FAM3A, SNORA33,
LINC01530, UBL4A, SRGAP2B, SUGP1, HEMK2, ANKRD34A, ZNF324B, H3C10, LOC100131089, R3HDM4, LRRC41, TRPC1, CHKB-CPT1B, MRPL9, TCHP, NIPSNAP2, TUBE1, FAM161B, PILRB, NEK11, TIMCC, H4C5, ZNF519, ZNF20, RILPL2,
ZNF70, TBC1D13, ZNF568, ASL, FAM185A, LPAR5, ZNF321P, MIRLET7A1, BOLA1, GMIP, LOC100288069, LINC02693, H2AC25, C4orf36, FBXL6, IDS, SPACA5, ARHGDIA, POM121C, MIR185, KRT10, F3, ORC1, GPR137, ATP23,
CITED4, RRAGC, SPOUT1, LOC100506385, ARMCX3, CCDC34, TFPI2, SDR42E1, RNF41, LOC595101, ZFP90, ANKRD18B, TP53AIP1, IER5L, POLR2J4, PSMG3-AS1, FBXL8, SPRED3, CNKSR3, FKBP3, TBCCD1, SLC35E4, DAZAP2, SLC35D2, MIR4458,
ZNF570, TMEM147, ZBED8, UROD, GALNT5, ADCK5, ANKRD39, GNRHR2, GOLGA1, SNORA81, TRPM4, TCEAL3, NOP9, SNORD108, PYCR2, LOC554223, SNORD35B, CDCA2, TARS3, PIK3CB, PWAR5, PLIN2, AGFG2, DRC4, SEMA4F,
SNF8, TAF6, SNORD105, ORAI3, INO80E, RPA2, ZNF829, RABGGTA, ATP5F1E, RNF113B, CYP2J2, GRIPAP1, SHMT1, FERMT3, DNASE1L1, RBBP4, SNORA52, POLD4, CCPG1, TMC7, ZNG1C, FIG4, MIR200B, SNORA17A, LDAH,
MIR181B2, SNORD46, SLC25A4, FPGT, RNF103-CHMP3, ANKZF1, TROAP, ATAD3A, SCARNA2, AAAS, GALNT11, ZNF613, PSMG3, CCDC51, KRT5, MIR194-1, EIF3CL, PPP1CA, WDSUB1, EFCAB6, NAGLU, SIRT5, FIGNL1, LOC641298, ZNF563,
MT1X, WRAP53, NUDT16, FOXM1, ZNF77, YPEL3, DNAL1, LIMK2, CUEDC2, NDUFA7, ZNF480, TMEM203, SSR4, COL5A1, LOC439949, MLLT6, TMEM117, ZNF599, TCTN1, ELAC1, SLC25A5-AS1, HDLBP, ZNF398, MIR1539, FAM76A,
ZNF470, HSPA1L, SLC25A46, SSBP4, WDR70, ELP2, CIAO3, PARG, SSNA1, DYNC2LI1, LOC100130950, ACY1, CDC42SE1, LOC728613, METTL17, AGO4, FBXO2, LOC389906, PDHB, MSI2, RAB36, MRPL28, MIR328, RANGRF, LYRM2,
PCSK5, C14orf93, RPL9, ECSIT, ZNF37A, DGCR6L, LIMA1, ANKMY1, UGT1A3, OR10V1, LOC100128338, PLPPR2, RAB4B-EGLN2, CD55, RAB40C, ARSA, RTL8B, ZNF234, JRKL, CCNDBP1, TMEM132A, BCKDHB, LOC645166, USP49, LRATD1,
ZNG1B, PRKRIP1, MIR4738, POU2F2, GPS2, MPV17, HEXIM1, SNORA16A, S1PR3, KMT5C, SPAG7, NGLY1, PMS2P5, MYPOP, MBLAC1, TMEM9, WFDC3, MIR3180-5, PRKCQ, LOC148413, LOC642236, TMX4, SKA1, IFT52, ATP5ME,
LOC729678, SAP30L, CRYL1, SNORD74, AFAP1L1, STAG3L2, PLEKHM1P1, INTS15, RHPN2, SDHAP1, PPIL2, ZNF32, RTL6, TDRKH, MAD1L1, HLTF, PTAFR, AP1M2, PRPF38A, MIR504, NT5C3B, SNHG8, RHBDL2, WDR25, MVB12A,
GTF3A, TAF12, MUTYH, TYMSOS, BEX3, SNORD26, MBD4, MRPS7, PMS2P1, C1orf50, SLC38A12, METTL27, PICK1, MRPS23, LOC100506314, THYN1, NRBP2, EXO5, EMP3, SERF2, PARS2, QNG1, PAXX, ARHGAP1, NEMP2,
KIAA1958, TRMT112, SDCCAG8, DPRXP4, SEC61A2, ISCA2, MIR1-2, PRDX2, TMSB10, FUCA2, WDR12, ZSCAN9, PRIM1, HMGCL, MIR183, MIR877, LRAT, SLC25A21, AKTIP, SERPINE1, SAXO2, IQCC, NAGPA, DDAH2, NABP2,
STPG1, UTP4, VAT1, PRSS12, SGSH, C1RL-AS1, CHD3, NSMF, ELP1, CEP78, PEX3, C1orf210, MZT2A, VEGFB, MIR4747, ZNF90, RIOX1, NDUFA1, MCM2, TIGD2, ECE2, APLF, VWA1, OPA3, PPIL6,
ZNF391, SFXN2, DYNLT2, MTRF1, ECI2, COX11, SNORD1A, USP35, SYTL1, CA13, COQ5, BCAS4, ZNF48, SNORD83A, RUSF1, ABRAXAS1, PNPLA3, TMEM256, CHRNB1, ZNF354C, OVCA2, RAD51D, ZNF701, SLC39A6, SNRNP25,
H1-10, ECHS1, DRC10, ALG8, SAYSD1, UQCR10, NDUFAF1, RAB27A, MAU2, IGFL3, RAB1A, PKD1, HMOX2, CROT, SRP14, ZNF221, REX1BD, HAUS5, TMEM91, MIR330, WRAP73, PHB2, COMMD9, ZNF266, SPC25,
ALG13, SAXO6, LOC284408, CRTC1, PCBP4, VSIR, DBI, HACE1, LOC100506994, MED24, LOC100130581, MISP, CENPP, GABARAPL1, BAHCC1, ZNF407, ZNF284, CHMP4A, SNX8, ADCK1, MAPDA, MIR125A, RPL15, IFT81, ANKRD65,
GPX8, RPUSD1, DUSP18, HROB, LRFN3, SYDE1, GLMN, RNF24, ZNF557, WDR45, GTF2H2C_2, ZNF689, FMR1-AS1, SNORD123, TRPT1, PLPP1, NBPF3, RPS27L, PRELID3A, KCTD11, GGCX, ZNF699, LRRIQ3, ZNF555, SHANK3,
TXNL4B, CNPY4, EVI5L, DLAT, SNX32, MAP1S, GTPBP6, MIR3124, ZNF674, LOC100499489, C6orf89, RSPH3, ZNF76, SGSM2, LINC00339, ZNF493, ADGRE5, SAP30L-AS1, FAM234A, NUDT22, PTGS2, BBS9, RAB27B, IFT38, SECISBP2,
GPRASP3, ZNF229, XKR8, RPSA2, ARL6IP4, KAT8, DNAJC9, GPALPP1, PAN2, ZNF583, CASP10, DNTTIP1, IRF3, C15orf40, DCLRE1B, CCDC134, RAD51B, LIAT1, SLC18B1, PHKA1, DNAJC27-AS1, IL17RE, LINC00685, ZFP82, ZNF286B,
BBLN, TOE1, NKIRAS1, SYNPO, PCSK7, ZNF862, GPHRA, POLRMT, TMEM161A, SLC26A11, HSPBP1, BOLA3-DT, NTPCR, SH3BP5L, UBR7, GNG3, SLC66A1, RPL27, SLC37A2, AFMID, SNORA50C, FLJ30679, MIR567, DTD2, MIR4761,
MIR629, PIH1D1, DNLZ, SLC25A14, TSGA10, PLEKHG2, UBQLN4, DPH6, FAM86HP, PPOX, BORCS8-MEF2B, SNORD42B, DND1, KCTD13, ZNF839, MTX3, HOMER3, P3H1, METTL2A, CORO6, ANXA2R, UBXN8, PIK3IP1, PCLAF, SUMF1,
KRT8, PFDN2, AGO1, MRPL43, TYK2, ZNF30, C18orf54, LOC100507589, CCDC122, TIMMDC1, KRT31, GPX3, IDH3G, NFKBIA, TIRAP, BBS5, TRIM22, S100A6, LEKR1, PSMB6, ERCC4, TMEM35B, PXK, ZNF837, CIBAR1,
BORCS8, EIF1AD, RBM15B, TAX1BP3, SEPSECS, SNORD2, SWT1, TPCN1, NBR2, KDM8, MIR4315-2, USP20, MTIF2, SDHA, PLOD3, MRPL45P2, UTRN, GSTCD, FZD2, RAD51AP1, RETSAT, POLR3K, POMZP3, BTN2A2, AMACR,
RPL30, PMS2P4, YIPF1, C9orf78, WASHC5, TNFSF9, S100PBP, KCTD2, AHI1, TEP1, TYW1, ARHGEF37, YIF1B, BRME1, ZC3H10, TMA7, PEX7, BLOC1S5-TXNDC5, P2RY2, ZMAT5, FSAF1, PTPRU, TVP23B, PRPSAP2, MLYCD,
CYP39A1, ZNF429, ZNF778, POLR2A, IFT27, ALAS1, RRP12, SNORD116-1, TRAPPC2L, CHKA, CCDC138, RNF5P1, FAHD2A, ZNF136, NHERF2, MIR3180-4, TSPAN31, SPRYD3, NMRAL1, ABITRAM, FAM86DP, STAC, SLC25A20, LOC642846, CLBA1,
USP1, LXN, RFC4, STEAP2, ANKRD36BP1, ZNF432, ARMCX1, SPC24, TMEM205, ZNF440, WASHC2C, ANKRD26, POLE4, MTMR11, BCKDHA, CRYM, TOR1B, FBXW9, CHPT1, TM4SF19-DYNLT2B, THOP1, GEMIN6, RPS6KA5, TMEM230, ZNF738,
LOC100306951, PLAU, LOC100009676, SPRYD4, SIN3A, SNORD65, JOSD2, ROCK1P1, GPR146, EEF2KMT, SHKBP1, TMEM67, ALDOA, SANBR, SCLY, SYDE2, PKP3, TBCB, TBCE, PCYOX1L, LOC220729, SNORD72, OTUB1, USP30, GBA1LP,
RFC2, LOC100506540, TNK1, HSD17B1, KAT14, BBS1, HNRNPA1L2, CDCA3, TFIP11, ANKRD36B, ZNF585A, ADI1, MTHFSD, KLHL27, LIN52, PTOV1, DUOX1, MT1E, SNX29, ARMCX6, GARRE1, CEP15, UNK, RABL2A, LARS2,
CEP162, DHDDS, MDC1, MPHOSPH10, UFL1, LMLN, UPF3A, PCGF6, STYXL1, ZNF487, NICN1, LOC642361, KMT2D, SCP2, ZNF799, NOX5, C17orf75, ARHGEF10L, FAM193A, PPP6R2, MIR205HG, A2ML1, DENND3, ACAD11, ZNF611,
CHCHD5, PRELID1, ABHD14B, MMACHC, DNPH1, EFS, STAG3L4, TMEM138, AFG1L, GJB4, FANCD2, TYRO3P, PTRH1, CDC14A, SAMD12, ZNF217, CCDC127, ZNF37BP, CAPN10, CXCL1, KCNN4, LOC100507466, C1GALT1C1, PMM1, ZNF225,
FRRS1, LRRN4, AGGF1, ZNF213, MED12, TRAPPC2B, RFX5, NAB2, RRN3P3, AP4E1, TMEM158, ZNG1E, ALDH1B1, BLTP3A, SNORD28, MTHFD2L, MRPL11, TXNRD3, CCNL2, GMPPA, GINS3, PLGRKT, HPS4, B4GALT2, MRE11,
RBM8A, ZNF283, C8orf33, TIMELESS, GEMIN8, LGMN, PAF1, LOC100129716, ZNF28, ZBTB26, TIMM23, RUVBL2, MMAA, RASSF4, GPRIN1, TMEM167A, MIR4516, MRPS24, BTD, CCNE2, CBY1, FN1, CISD1, RPL8, STYK1,
LRP5L, MAN1B1, LRRC37BP1, ELMOD2, ACACA, EPG5, ZNF850, NUDT15, ZNF227, SDHD, TWNK, ESF1, SMOX, FTL, DYNLT2B, SCO1, SNX15, BRF2, INPP5K, MGLL, ZNF594, MIR3146, SAMD12-AS1, ZNF764, THAP7-AS1,
HNMT, MORF4L2, RIT1, C10orf95, SETMAR, SNORA27, XAF1, CCDC124, HMGB1, ZNF771, TMEM256-PLSCR3, ACP2, NAXE, MFSD8, GALNS, POMGNT1, HIRIP3, SNORA71E, IDH2, TRIM21, SLC5A6, DPH3, CTNS, BLOC1S5, GPAM,
MYL6B, UEVLD, PGM5P2, MICAL1, NIPAL3, ZNF527, PSD4, ARV1, BEND3, H3C6, IFI27L2, TEPSIN, SPAG5, CDYL2, TANGO6, RPL23AP7, UQCRH, FBLN1, ZNF420, SNORD127, SNORD104, DHRS1, DNAJB9, ETFB, CCDC167,
TIMM8B, SCAND3, ADAT2, VPS45, SFN, RNF31, MIR1282, FDXACB1, JOSD1, WARS1, MRPS11, ZP3, MTCP1, NDOR1, LAMTOR2, PARPBP, IGIP, FAM151B, ZNF350, GNPAT, RFNG, MIR4519, COMMD7, TMEM72-AS1, ZNF808

Set: H3K79me2 keratinocyte hg19
